br (broad)
Drosophila melanogaster, TFLink, small-scale evidence

Targets (7):
- ct (cut): electrophoretic mobility shift assay [REDfly]; PMID 29714689, 20965965
- Ddc (Dopa decarboxylase): inferred by curator [ORegAnno]; PMID 8582299, 26578589
- dib (disembodied): electrophoretic mobility shift assay [REDfly]; PMID 20965965, 24173800
- Dronc (Death regulator Nedd2-like caspase): electrophoretic mobility shift assay [REDfly]; PMID 20965965, 12045184
- Eig71Eg (Ecdysone-induced gene 71Eg): inferred by curator [ORegAnno]; PMID 8954742, 26578589; inferred by curator [ORegAnno]; PMID 8954742, 26578589
- Hsp26 (Heat shock protein 26): inferred by curator [ORegAnno]; PMID 11583936, 26578589
- phtm (phantom): electrophoretic mobility shift assay [REDfly]; PMID 20965965, 24173800
